Organism: Homo sapiens
Source: Enrichr library DisGeNET
Set type: genes associated with a disease
Resource: https://www.disgenet.org

Genes (45):
ACTB BCL2 CADM1 CCNA1 CCR2 CD82 CD83 CDKN2A CLU CYP1A1 DNMT3B EGFR ERBB2 ERBB4 F2RL1 FANCF FGFR2 GNAO1 HLA-B HLA-DQB1 HLA-DQB2 HLA-G IL10 MIR143 MIR21
MMP1 MPO MTHFR NES PCDH10 PDXP PEG3 POTEF POU5F1 PTPRR PYCARD SEC14L2 SEMA6A STS THBS1 THBS2 TNF TP53 VEGFA VEGFC

Gene list: Infiltrating Cervical Carcinoma
